Organism: Mus musculus
Source: MSigDB 2026.2.Mm, Mammalian Phenotype Ontology

Members (1815):
1700034E13Rik, 1700067K01Rik, 2210408I21Rik, 2510009E07Rik, 2610008E11Rik, 4933425B07Rik, 4933434E20Rik, 6430548M08Rik, a, AA467197, AA986860, Aadac, Aadacl4, Aass, AB124611, Abca1, Abca5, Abca7, Abcc2, Abcc4, Abcc6, Abcg2, Abhd11, Abhd17c, Abi2,
Acad8, Acadl, Acads, Acbd3, Acd, Ace, Acot3, Acot4, Acp2, Acss2, Actg2, Actl7b, Actn4, Acvr2b, Adamts1, Adamts18, Adamts3, Adamts6, Adamtsl3, Adar, Adarb2, Adck2, Adck5, Adcy3, Adcy6,
Add2, Adgb, Adipoq, Adm, Adm2, Adnp2, Adora1, Adora3, Adrb2, Afdn, Aff4, Afmid, Aga, Ager, Agl, Agpat1, Agpat2, Agt, Agtr1a, Agtr2, Agtrap, Agxt, Ahr, Ak6, Akap11,
Akr1a1, Akr1b1, Alad, Aldh1a2, Aldh2, Aldh4a1, Aldh5a1, Aldoc, Alg6, Alkbh1, Alkbh8, Alms1, Alox5, Ambn, Amer1, Ampd2, Amtn, Ank1, Ank3, Ankrd26, Anks6, Ano1, Anp32b, Anxa1, Aopep,
Ap3b1, Ap3d1, Ap4e1, Apbb1ip, Apc, Apcdd1, Apcs, Apela, Aplnr, Apoe, Aprt, Aqp1, Aqp11, Aqp2, Aqp3, Aqp4, Aqp6, Aqp7, Ar, Arb2a, Arfip2, Arhgap1, Arhgap28, Arhgap35, Arhgdia,
Arhgef16, Arhgef17, Arid1b, Arid5b, Arih1, Arih2, Arl3, Arrdc4, Arsb, Arsg, Arsk, Asah1, Asb4, Asb7, Ash1l, Asic2, Asl, Atad2b, Atf2, Atl3, Atmin, Atp12a, Atp2a2, Atp5f1b, Atp6ap2,
Atp6v0a4, Atp6v0d1, Atp6v1b1, Atp7a, Atp7b, Atp8b1, AU021092, Avp, Avpr2, Awat2, Axin1, B3galt2, B4galt1, B9d1, B9d2, Babam1, Bag6, Baz2a, Bbs10, Bbs2, Bbs4, Bcam, Bcar3, Bcat2, Bckdk,
Bcl2, Bcl2l11, Bcr, Bcs1l, Bdkrb2, Bdp1, Bex3, Bhlhe40, Bhmt, Bicc1, Bicdl2, Bloc1s4, Bloc1s5, Bloc1s6, Bmal1, Bmerb1, Bmp10, Bmp2k, Bmp4, Bmp5, Bmp7, Bmper, Bmpr2, Braf, Brat1,
Brd2, Brd4, Brd9, Brinp3, Bscl2, Bsg, Bsnd, Bst2, Btbd1, Btbd7, Btd, Btf3, Btg1, C1galt1, C1qa, C1ql2, C1qtnf1, C1qtnf12, C2cd3, C2cd4c, C3, C3ar1, C4b, Caap1, Cab39l,
Cacna1c, Cacna1g, Cacna2d1, Cacna2d2, Cacnb2, Calca, Calcb, Calcoco1, Cald1, Cand1, Car2, Carmil3, Cartpt, Caskin1, Caskin2, Casp2, Casp8, Casr, Cav1, Cavin1, Cbs, Cbx1, Cc2d2a, Ccdc102a, Ccdc198,
Ccdc39, Ccdc78, Ccdc88b, Cck, Cckar, Ccn3, Ccnb1, Ccni, Ccno, Ccp110, Ccr1, Ccr2, Ccs, Cct8l1, Cd151, Cd1d1, Cd200r4, Cd209b, Cd2ap, Cd300lb, Cd36, Cd44, Cd55, Cd59a, Cd59b,
Cd63, Cd72, Cdc42, Cdca7l, Cdh11, Cdh3, Cdh4, Cdh6, Cdk10, Cdk12, Cdk13, Cdk4, Cdkn1a, Cdkn1b, Cdkn1c, Cdkn2c, Cebpb, Cebpd, Cep290, Cep55, Cep85l, Cers1, Ces1d, Cfb, Cfd,
Cfh, Cfhr1, Cfi, Chd2, Chd5, Chd7, Chfr, Chga, Chmp2b, Chordc1, Chrm3, Chrna2, Chrna3, Chrnb4, Chrnd, Chst11, Chst14, Chst2, Chsy1, Chsy3, Chtop, Cilk1, Cimap1d, Cir1, Cisd2,
Cited2, Clca2, Clcn2, Clcn5, Clcn7, Clcnka, Clcnkb, Cldn16, Cldn17, Cldn2, Cldn4, Cldn7, Clec2h, Clec4n, Clic5, Clmp, Cln3, Cln8, Clnk, Clrn1, Clstn3, Cltrn, Clu, Cmpk1, Cnga3,
Cnnm4, Cnot3, Cnot6l, Cnot7, Cnr2, Cntrl, Coa6, Cobll1, Col10a1, Col17a1, Col18a1, Col27a1, Col2a1, Col4a1, Col4a3, Col4a4, Col4a5, Col6a3, Colec11, Colec12, Comt, Cops7a, Coq8a, Coq9, Corin,
Coro1a, Coro1c, Coro2b, Cox20, Cpa3, Cpb2, Cplane1, Cr1l, Crb3, Crim1, Crlf2, Crmp1, Crocc2, Crx, Ctbs, Cth, Cthrc1, Ctnnbip1, Ctps1, Cts3, Ctsa, Cul9, Cuta, Cwc22, Cx3cr1,
Cxadr, Cxcl14, Cxcl17, Cxcr2, Cxcr3, Cxcr4, Cybb, Cyfip2, Cygb, Cyp11b1, Cyp11b2, Cyp19a1, Cyp24a1, Cyp26a1, Cyp27a1, Cyp27b1, Cyp2c23, Cyp2j5, Cyp4a10, Cyp4a14, Cyp4f14, Cys1, Cysltr1, Cysltr2, Dach2,
Dact1, Dact3, Dapk1, Dbndd2, Dbt, Dcaf15, Dchs1, Dcn, Dctn5, Ddb1, Ddi2, Ddr1, Ddx24, Ddx6, Dedd, Defb1, Dennd2c, Dgat2l6, Dguok, Dhcr7, Dhtkd1, Dhx8, Dio1, Dio2, Dip2c,
Dis3l, Dis3l2, Disc1, Disp3, Dkc1, Dlg1, Dlg5, Dmp1, Dmtf1, Dnah11, Dnah5, Dnah6, Dnai2, Dnai3, Dnajc15, Dnajc3, Dnal1, Dnase1, Dnm2, Dnmbp, Dock1, Dock11, Dpf2, Dpy19l1, Dqx1,
Drd2, Drd3, Drd5, Drgx, Dsel, Dspp, Dst, Dtnbp1, Dtx1, Duox2, Dusp22, Dusp8, Dvl3, Dym, Dync1li1, Dync2h1, Dync2i1, Dzip1l, E2f2, E2f6, Ebf1, Ebf2, Ebna1bp2, Eci1, Ecscr,
Eda, Edc3, Eef1d, Efemp1, Efna4, Efna5, Efnb2, Efs, Egfr, Eif3m, Eif4enif1, Elfn2, Elmod1, Elp1, Emcn, Emsy, Emx2, Eng, Enkd1, Enpp1, Enpp6, Entpd1, Entr1, Epb41, Epb41l4a,
Epha3, Epha6, Ephb1, Ephb2, Ephb4, Eppin, Erap1, Ercc1, Erf, Erlin1, Ermp1, Esr1, Esr2, Esrp1, Esrrg, Ethe1, Etv4, Etv5, Etv6, Evi2b, Exosc3, Extl3, Eya1, Ezh2, F10,
F2r, F2rl1, Fa2h, Fabp2, Fads1, Fads2, Fah, Faim2, Fam120c, Fam20a, Fam20c, Fam210b, Fam217b, Fam32a, Fam72a, Fan1, Fancd2, Fas, Fasl, Fat1, Fat4, Fbln1, Fbln7, Fbn1, Fbn2,
Fbxo25, Fbxo41, Fbxo5, Fbxw10, Fbxw15, Fcgr2b, Fcrla, Fdx2, Fen1, Fer, Fermt1, Ffar3, Fgd5, Fgf10, Fgf13, Fgf14, Fgf20, Fgf23, Fgf7, Fgfr2, Fgfrl1, Fgl2, Fhip1b, Fkbp4, Fkbp5,
Flacc1, Flcn, Flii, Flt3, Fmn1, Fmo3, Fmo5, Fn3k, Fndc3b, Folr1, Fosb, Foxc1, Foxc2, Foxd1, Foxd2, Foxi1, Foxo3, Foxo4, Foxp3, Foxr1, Fras1, Frem1, Frem2, Fryl, Fsd2,
Fstl1, Fto, Fuca1, Fut4, Fxyd4, Fzd4, G0s2, G2e3, G6pc1, Gabarapl2, Gadd45a, Gadd45b, Gak, Galc, Galk2, Galns, Galnt11, Galnt13, Galnt3, Gamt, Gapvd1, Garem1, Garin1a, Garin1b, Gars1,
Gas2l2, Gas6, Gata2, Gata3, Gata5, Gatm, Gbx1, Gcdh, Gcg, Gcgr, Gck, Gcm2, Gcnt2, Gdf10, Gdf11, Gdf15, Gdnf, Gen1, Gfra1, Ggh, Ggt1, Gh, Ghr, Gipc1, Gja8,
Gk, Gkn1, Gla, Glb1, Glce, Gldc, Gli3, Glis2, Glis3, Gls2, Glyr1, Gm26330, Gm5544, Gnas, Gnb1l, Gne, Gng13, Gnpda1, Gnptab, Gnptg, Gnrh1, Gnrhr, Golm1, Golt1b, Got2,
Gp2, Gpa33, Gpbar1, Gpc2, Gpc3, Gpld1, Gpr132, Gpr155, Gpr39, Gpr4, Gpr68, Gprc5a, Gprc6a, Gpsm1, Gpx7, Gramd1c, Gramd2a, Greb1l, Grem1, Grhpr, Grik3, Grip1, Grk5, Grk6, Grm1,
Grm6, Grn, Gsr, Gstk1, Gstz1, Gt(ROSA)26Sor, Guca2b, Gucy2g, Gulo, Gusb, H13, H1f0, H2-Ab1, H2-Q10, H2bc4, H3f3b, H4c16, Haao, Hacl1, Hadh, Hadha, Hal, Havcr2, Hcar1, Hcar2,
Hcls1, Hddc3, Hdgfl3, Hells, Helq, Hexb, Hexd, Hgd, Hgsnat, Hhipl1, Hibch, Hif1an, Hipk2, Hivep3, Hjv, Hk1, Hmbox1, Hmbs, Hmga2, Hmox1, Hmx2, Hnf1a, Hnf4g, Hnrnpa1, Hnrnpd,
Hoga1, Hoxa13, Hoxa4, Hoxb3os, Hoxc10, Hoxd13, Hp, Hpd, Hprt1, Hps1, Hps4, Hps5, Hpse2, Hpx, Hr, Hras, Hrh1, Hs2st1, Hs3st5, Hsd11b2, Hsd17b11, Hsd17b2, Hsd17b3, Hsd17b4, Hsf2,
Hsf2bp, Hspa1b, Hspa4l, Hspa5, Htr3a, Hyal2, Ica1, Id2, Id3, Ido1, Ids, Idua, Ifih1, Ifng, Ift140, Ift172, Ift88, Igf2, Igf2bp1, Igf2r, Igfbp2, Ighm, Ighmbp2, Iglon5, Iigp1c,
Ikzf3, Ikzf4, Il12rb2, Il17a, Il17rc, Il1r1, Il21r, Il36rn, Il4, Il9, Il9r, Ilk, Impa2, Ing4, Inhba, Inpp5e, Ins2, Insig1, Insl5, Insr, Intu, Invs, Ipo7, Ireb2, Irf3,
Irs2, Irx1, Ism1, Itch, Itga1, Itga3, Itga8, Itgb3, Itgb4, Itsn2, Jade2, Jade3, Jak1, Jmjd6, Kat8, Katnal1, Katnal2, Kcnh6, Kcnj1, Kcnj10, Kcnk1, Kcnk5, Kcnma1, Kcnmb1, Kcnn4,
Kcnq1ot1, Kcnt1, Kcnt2, Kcp, Kctd1, Kctd13, Kctd3, Kdm1a, Kdm3a, Khk, Khsrp, Kif13a, Kif26b, Kirrel1, Kiss1r, Kit, Kl, Klf1, Klf15, Klf3, Klhl2, Klhl3, Klhl5, Klhl6, Klk12,
Klk14, Klk8, Klrb1, Kmt2a, Kpna2, Kras, Krt2, Krt33b, Krt34, Krt7, Krt72, Krtap17-1, Krtap9-5, Kynu, Lactb, Lama5, Lamb2, Lamc1, Lamc2, Lamp1, Lancl2, Larp1, Lat, Lbr, Lcat,
Lcmt1, Lcn2, Ldb3, Lefty1, Lep, Lepr, Letm1, Lgals3, Lgi3, Lgmn, Lgr4, Lhcgr, Lhx1, Lifr, Lig4, Lime1, Limk2, Lin7c, Lipa, Lipe, Lmln, Lmna, Lmod1, Lmod3, Lmtk2,
Lmx1b, Loricrin, Lox, Lpar6, Lpin1, Lpin3, Lpo, Lrba, Lrig3, Lrp2, Lrp4, Lrp6, Lrpap1, Lrrc55, Lrrc8a, Lrrk2, Lrrtm2, Ltbp1, Ltbp3, Luc7l, Lyn, Lyst, Lztr1, Lzts2, M6pr,
Mab21l1, Macroh2a2, Maf, Mafa, Mafb, Magi2, Man2a1, Man2b1, Man2c1, Manba, Maob, Map3k14, Map3k15, Map3k9, Map4k5, Mapk7, Mapkbp1, Mapt, Marchf3, Mark2, Marveld2, Marveld3, Mas1, Maz, Mbd6,
Mc3r, Mcoln1, Mdk, Mdm2, Megf8, Mei4, Meis1, Meis3, Mep1a, Mep1b, Met, Metrnl, Mettl16, Mettl26, Mettl6, Mex3b, Mfge8, Mfsd8, Mgat2, Mgat5, Mgat5b, Mgp, Mgrn1, Mgst2, Mical2,
Mid1, Mid1ip1, Mink1, Mir192, Mir204, Mir210, Mir21a, Mir379, Mitf, Mks1, Mllt3, Mlx, Mmachc, Mmp14, Mmp17, Mmp2, Mmut, Mocos, Mocs1, Mocs2, Mogat1, Morc2a, Mplkip, Mpv17, Mpzl3,
Mrgprb2, Mrgpre, Mrpl12, Mrpl51, Msh3, Msi2, Msrb1, Mstn, Msto1, Mta2, Mtnr1a, Mtss1, Mtus1, Mxi1, Mybphl, Mycn, Myd88, Myh1, Myh11, Myh8, Myh9, Myl9, Myo1e, Myo1g, Myo1h,
Myo6, Myo9a, Myocd, Myom3, Myoz1, Naa10, Naa38, Nacc1, Naglu, Nalcn, Nav1, Nav2, Ncf1, Ncf2, Nckap1l, Ncoa1, Ncoa2, Ncoa3, Ncoa7, Ndfip2, Ndrg3, Ndst1, Ndufb9, Nedd4l, Neil1,
Nek1, Nek2, Nek7, Nek8, Nek9, Nelfa, Nell1, Neu1, Neurl4, Neurod1, Neurog3, Nexmif, Nf1, Nf2, Nfat5, Nfe2l2, Nfia, Nherf1, Nhlh2, Nhsl2, Nkapd1, Nlrp6, Nme2, Nmnat2, Nmt1,
Nog, Nol3, Nono, Nos1, Nos1ap, Nos2, Nos3, Notch2, Notch3, Notum, Nox4, Npas2, Npat, Nphp1, Nphp3, Nphs1, Nphs2, Npl, Npnt, Nppa, Npr3, Nr1h3, Nr3c2, Nrde2, Nt5c2,
Nt5e, Nucb1, Nucks1, Nxph4, Oat, Obp2b, Oca2, Ociad1, Odad2, Odf2l, Odf4, Oit3, Olah, Or1e21, Or2y1g, Or9g4, Orm2, Osr1, Otc, Ovol1, Oxgr1, P2rx4, P4htm, Pacsin2, Padi4,
Pah, Papolb, Paqr5, Parp1, Parp4, Parva, Pax2, Pbrm1, Pbx1, Pcbd1, Pcca, Pccb, Pcdhb13, Pcnt, Pcsk2, Pcsk5, Pdc, Pdcd1, Pdcd4, Pdcd6ip, Pde1a, Pde8b, Pdgfb, Pdgfc, Pdgfd,
Pdgfra, Pdgfrb, Pdik1l, Pdk2, Pdpk1, Pds5a, Pdss2, Pdzk1ip1, Pdzph1, Pebp1, Pecam1, Pepd, Per2, Pex1, Pex13, Pex2, Pex5, Pfkfb2, Pgap3, Pgbd1, Pgbd5, Pgm3, Phactr1, Phex, Phip,
Phkg1, Phrf1, Pi16, Pi4k2a, Pierce1, Piezo1, Pigm, Pign, Pigv, Pik3c2a, Pikfyve, Pip4k2c, Pja2, Pkd1, Pkd2, Pkdcc, Pkhd1, Pkn1, Pla2g15, Pla2g2d, Pla2g4a, Pla2g6, Plcb1, Plcg2, Pld4,
Plekha5, Plekha8, Plekhf2, Plekhg5, Plekhm1, Plg, Pllp, Plod3, Plppr5, Plscr4, Plvap, Plxnb1, Plxnb2, Plxnc1, Plxnd1, Pmch, Pmm2, Pnkp, Pnp, Poc1a, Podxl, Podxl2, Pof1b, Polb, Polg2,
Polr1b, Polr3a, Polr3d, Pomc, Pomk, Por, Porcn, Pou2af2, Pou3f3, Ppargc1a, Ppfibp2, Ppia, Ppil1, Ppl, Ppm1n, Ppox, Ppp3ca, Ppp3cb, Ppp4r2, Ppp4r3b, Ppt1, Ppt2, Pramel1, Pramel12, Prdm4,
Prdx6, Prep, Prickle1, Prkaa2, Prkab1, Prkaca, Prkag2, Prkar1a, Prkcd, Prkdc, Prodh2, Proser2, Prss48, Psap, Pskh1, Psma8, Psmb11, Psme1, Psph, Pstpip1, Ptcd2, Ptch1, Ptch2, Ptger1, Ptger3,
Ptgis, Ptgs1, Ptgs2, Ptk6, Ptk7, Ptms, Ptp4a1, Ptpn14, Ptpn22, Ptprc, Ptpro, Pttg1, Pxmp2, Pycr2, Pygm, Pygo2, Qprt, Qrich1, Rab29, Rab32, Rab39b, Rab8a, Rabgap1, Rac1, Rad54l2,
Rala, Rasal1, Rasgrp1, Rassf5, Rbbp4, Rbl1, Rbm10, Rbm4b, Rbm7, Rbmx, Rc3h1, Rdh1, Rdh10, Relb, Ren1, Renbp, Rere, Ret, Rfk, Rgl1, Rgs2, Rgs4, Rhbdl2, Rhcg, Rhobtb3,
Rhpn1, Rin3, Ripk3, Rit1, Rnase11, Rnaset2b, Rnd2, Rnd3, Rnf10, Rnf121, Rnf128, Rnf14, Rnf223, Rnft1, Ro60, Robo1, Robo2, Ror1, Rpe, Rpgrip1l, Rpl12, Rpl22, Rprml, Rps9, Rragc,
Rras2, Rrm2b, Rspo1, Rspo2, Rtl5, Rtn3, Rtn4rl2, Rttn, Rxfp2, Rxfp4, Ryk, S100a3, Sacs, Sall1, Sall4, Sbf1, Sc5d, Scamp5, Scara5, Scarb2, Scarf1, Scd1, Scgb1a1, Sclt1, Scn9a,
Scnn1b, Scnn1g, Sctr, Scube3, Scyl1, Sdc4, Sdccag8, Sdhb, Serac1, Serpina3k, Serpina5, Serpinc1, Serpine1, Serping1, Sestd1, Setd5, Sfmbt2, Sgk1, Sgpl1, Sgsh, Sgta, Sh3pxd2a, Sh3yl1, Shh, Shisal1,
Shpk, Siglec1, Siglec15, Siglech, Sik1, Sik3, Sim1, Sinhcaf, Sirpd, Sirt1, Sirt5, Six1, Six2, Skic3, Skp2, Slc10a1, Slc12a1, Slc12a3, Slc12a5, Slc12a7, Slc13a1, Slc13a2, Slc14a1, Slc14a2, Slc15a2,
Slc16a10, Slc17a3, Slc17a8, Slc19a1, Slc19a3, Slc1a1, Slc22a1, Slc22a12, Slc22a5, Slc22a6, Slc22a8, Slc23a1, Slc25a13, Slc25a15, Slc25a19, Slc25a20, Slc25a23, Slc26a1, Slc26a4, Slc26a6, Slc26a7, Slc26a9, Slc28a1, Slc29a3, Slc2a10,
Slc2a9, Slc30a2, Slc30a4, Slc31a2, Slc33a1, Slc34a1, Slc34a2, Slc34a3, Slc36a1, Slc37a4, Slc38a2, Slc38a3, Slc39a8, Slc3a1, Slc40a1, Slc41a3, Slc46a1, Slc47a1, Slc4a1, Slc4a11, Slc4a4, Slc4a5, Slc4a8, Slc4a9, Slc52a3,
Slc5a1, Slc5a10, Slc5a2, Slc5a5, Slc5a8, Slc6a18, Slc6a19, Slc7a7, Slc7a9, Slc9a1, Slc9a3, Slc9b1, Slco1a1, Slco1a4, Slco2a1, Slit2, Slit3, Slitrk5, Smad3, Smarcal1, Smg1, Smg9, Smpd4, Snd1, Socs1,
Socs2, Sod2, Son, Sostdc1, Sowaha, Sox14, Sox21, Sp8, Spata46, Sphk1, Spin4, Spink13, Spns3, Spp1, Spred2, Spred3, Sprr1b, Sprr2f, Sprr3, Spry1, Spta1, Sptan1, Sptb, Sptbn1, Spz1,
Sra1, Ssbp2, Ssr1, Sstr2, Ssu2, Stag1, Stat3, Stat4, Stat5b, Stat6, Stim1, Stk10, Stk24, Stk26, Stk36, Stk39, Stox1, Stub1, Stx11, Stxbp5, Sucnr1, Suco, Sugct, Sugp1, Sulf2,
Syce1, Syce2, Syk, Taar3, Tac1, Tagap1, Tal1, Tanc1, Tank, Tbc1d32, Tbc1d7, Tbx18, Tbx6, Tceal1, Tceal3, Tceanc2, Tcf21, Tcf25, Tcf7l2, Tcirg1, Tdrp, Tenm4, Tent2, Tent5c, Tet2,
Tfap2b, Tfcp2l1, Tgds, Tgfb1, Tgfb2, Tgfbr2, Tgfbr3, Tgm3, Thbd, Thbs1, Thbs2, Thoc1, Thoc2, Thop1, Thra, Tie1, Timm13, Timp2, Timp3, Timp4, Tiparp, Tk1, Tkt, Tle4, Tlr2,
Tlr4, Tlr7, Tlr8, Tmed10, Tmem115, Tmem125, Tmem132a, Tmem145, Tmem150b, Tmem160, Tmem163, Tmem174, Tmem216, Tmem218, Tmem248, Tmem263, Tmem273, Tmem60, Tmem67, Tmem74, Tmem8b, Tnfaip2, Tnfaip3, Tnfaip8l1, Tnfrsf11b,
Tnfrsf13b, Tnfsf8, Tnip1, Tnnt3, Tns1, Tns2, Tom1l2, Top2a, Top3b, Tpcn1, Tph2, Tpi1, Traf3ip2, Traf6, Trak1, Trappc1, Trappc9, Trex1, Trh, Trim13, Trim21, Trim58, Trim61, Trim9, Trmt1,
Trp53, Trp53bp2, Trp53inp2, Trp63, Trpm7, Trps1, Trpv1, Trpv4, Trpv5, Tsc1, Tsc2, Tsc22d1, Tsg101, Tshz3, Tspan32, Ttbk2, Ttc1, Ttc21b, Ttc7, Ttc8, Tulp3, Tulp4, Tusc2, Twsg1, Txndc15,
Txnip, Tyr, Uaca, Ubtf, Ucp2, Uggt1, Ulk3, Umod, Unc93b1, Unk, Uox, Upf3b, Upk1a, Upk2, Upk3a, Upp1, Uqcrh, Uros, Vamp4, Vamp5, Vamp8, Vav2, Vav3, Vdr, Vegfa,
Vezt, Vhl, Vnn3, Vps33a, Vrk3, Vsig4, Vstm2a, Vstm5, Wars1, Was, Wbp11, Wdfy3, Wdhd1, Wdpcp, Wdr11, Wdr35, Wdr62, Wdr83, Whamm, Whrn, Wipf1, Wipi1, Wls, Wnk1, Wnk4,
Wnt11, Wnt2b, Wnt3a, Wnt4, Wnt5a, Wnt9b, Wt1, Wtip, Wwtr1, Xdh, Xpnpep1, Xrcc5, Xylt2, Ybx3, Ypel2, Zbed4, Zbed6, Zbtb14, Zc3h8, Zdhhc13, Zdhhc5, Zfand6, Zfp148, Zfp219, Zfp236,
Zfp281, Zfp354a, Zfp36, Zfp366, Zfp36l2, Zfp469, Zfp503, Zfp521, Zfp950, Zfyve26, Zmpste24, Zmym2, Zng1, Zscan10, Zzef1

Gene list: MP_RENAL_URINARY_SYSTEM_PHENOTYPE
the observable morphological and physiological characteristics of any of the organs or tissues responsible for fluid volume regulation, regulating electrolytes, maintaining acid-base homeostasis, and elimination of water and water soluble waste products in a mammalian organism that are manifested through development and lifespan
Exact source: MP:0005367
